Organism: Drosophila melanogaster
Source: FlyBase gene groups

Axonemal outer arm dynein heavy chains (DYN-OAD) (5):
kl-3 Dhc1 Dhc93AB kl-5 CG3339

Axonemal inner arm dynein heavy chains (DYN-IAD) (6):
kl-2 Dhc16F Dhc62B Dnah3 Dhc36C Dhc98D

Gene group: Axonemal dynein heavy chains (DYNA)
Identifier: FBgg0000379
Parent terms: subgroup of Dynein heavy chains (DYN-HC)
Child terms with annotated genes: Axonemal outer arm dynein heavy chains (DYN-OAD) (5); Axonemal inner arm dynein heavy chains (DYN-IAD) (6)
